Organism: Xenopus tropicalis
Source: Gene Ontology annotations
Aspect: biological process
Evidence codes: IBA biological aspect of ancestor; IEA electronic annotation

Genes annotated directly (1):
- pgbd5 (piggyBac transposable element derived 5): acts upstream of or within, IEA | involved in, IBA

GO term: non-replicative DNA transposition
Process by which a transposable element is excised from the donor site and integrated at the target site without replication of the element. Also referred to as cut-and-paste transposition.
Identifier: GO:0098038
Synonyms: cut-and-paste transposition; non-replicative transposition, DNA-mediated
Parent terms: is a DNA transposition
